Phenotype: embryonic somatic muscle cell
Species: Drosophila melanogaster
Database: FlyBase phenotype annotations (phenotypic class, or the anatomical structure affected)
Description: Any muscle cell (FBbt:00005074) that is part of some embryonic somatic muscle (FBbt:00059033).
Identifier: FBbt:00005649
Synonyms: embryonic skeletal muscle cell
Parent terms: is a somatic muscle cell; part of embryonic somatic muscle
Child terms with annotated genes: embryonic hypodermal muscle cell (3)

Genes whose perturbation gives this phenotype (40):
- aop (anterior open): aop<yan-1> PMID:14550529
- arm (armadillo): arm<HMS01414> PMID:24979807
- Atpalpha (Na pump alpha subunit): Atpα<unspecified> PMID:12782686
- chic (chickadee): chic<221> PMID:11257611
- DAAM (Dishevelled Associated Activator of Morphogenesis): DAAM<Ex68> PMID:29487108
- ens (ensconsin): ens<swo> (embryonic stage 16) PMID:30626718
- foi (fear-of-intimacy): foi<C153> PMID:27068109; foi<C887> PMID:27068109
- fzr (fizzy-related): fzr<G0326> (dorsal closure stage) PMID:29898917; fzr<J053> PMID:29898917; fzr<ie28> PMID:29898917; 2 more
- Grip (Glutamate receptor interacting protein): Grip<ex36> PMID:18039972
- hoip (hoi-polloi): hoip<1> PMID:23942517
- htl (heartless): htl<unspecified> (dorsal) PMID:15075295
- LanB1 (LanB1): LanB1<1B1> PMID:19906841
- lmd (lame duck): lmd<2> PMID:11714674; lmd<1> PMID:11714674; lmd<A388> PMID:11782407
- lqf (liquid facets): lqf<AG> (dorsal) PMID:15539484
- Mhc (Myosin heavy chain): Mhc<1> PMID:12927543
- mib2 (mind bomb 2): mib2<S2616> PMID:28282454; mib2<1> (embryonic stage 16) PMID:18216171; mib2<S0768> PMID:28282454; 4 more
- mys (myospheroid): mys<11> PMID:18166658
- Nrg (Neuroglian): Nrg<unspecified> PMID:12782686
- nrv2 (nervana 2): nrv2<unspecified> PMID:12782686
- numb (numb): numb<1> (lateral) PMID:2752427
- Plp (Pericentrin-like protein): Plp<5> (embryonic stage 16) PMID:30626718
- ptc (patched): ptc<9> (lateral) PMID:8905296
- pyr (pyramus): pyr<18> PMID:19515694
- Rac2 (Rac2): Rac2<Δ> PMID:14550529
- rhea (rhea): rhea<13-8> (embryonic stage 17) PMID:31511253
- robo1 (roundabout 1): robo1<Q1-15> (ventral) PMID:14761655
- robo2 (roundabout 2): robo2<S4-14> PMID:11472832; robo2<lea-1> (ventral) PMID:14761655
- rols (rolling pebbles): rols<08232> PMID:11748142; rols<AD328> PMID:11748142
- rst (roughest): rst<6> (ectopic) PMID:11684659
- Sce (Sex combs extra): Sce<I48A.gen> (maternal effect) PMID:26178786
- Sdc (Syndecan): Sdc<97> (ventral) PMID:14761655; Sdc<23> (ventral) PMID:14761655
- sim (single-minded): sim<5> (ventral) PMID:7873405; sim<2> (ventral) PMID:7873405
- Six4 (Six4): Six4<289> PMID:16595131
- sli (slit): sli<2> (ventral) PMID:14761655
- Slik (Sterile20-like kinase): Slik<1> (embryonic stage 17) PMID:31511253
- unc-45 (uncoordinated 45): unc-45<EY03034-33> PMID:21285246
- Vrp1 (Verprolin 1): Vrp1<f06715> PMID:20701765
- Wnt4 (Wnt oncogene analog 4): Wnt4<EMS23> PMID:26994311
- wupA (wings up A): wupA<PL87> PMID:14718563
- Zasp52 (Z band alternatively spliced PDZ-motif protein 52): Zasp52<Δ> PMID:18166658

Further genes annotated to more specific terms (3):
- polo (polo)
- bsd (back seat driver)
- pav (pavarotti)
